# TCEAL3

Organism: Homo sapiens
Source: Harmonizome dataset Pathway Commons Protein-Protein Interactions
Set type: interacting protein
Association: protein-protein associations from low-throughput or high-throughput protein-protein interaction data
Measurement: association by data aggregation

transcription elongation factor A (SII)-like 3. This gene encodes a member of the transcription elongation factor A (SII)-like (TCEAL) gene family. Members of this family contain TFA domains and may function as nuclear phosphoproteins that modulate transcription in a promoter context-dependent manner. Multiple family members are located on the X chromosome. Alternative splicing results in multiple transcript variants encoding a single isoform. [provided by RefSeq, Jul 2008] (NCBI Entrez Gene Database, 85012)

Genes (3):
ETS1, HNF4A, UBC

Link: http://www.ncbi.nlm.nih.gov/gene/85012
